microRNA set: AC005606.14
Species: Homo sapiens
Database: miEAA, NPInter mature

microRNAs (5):
hsa-miR-134-5p, hsa-miR-146a-3p, hsa-miR-146b-5p, hsa-miR-3118, hsa-miR-7153-5p
